Set: GOBP_NEGATIVE_REGULATION_OF_VESICLE_FUSION
Species: Mus musculus
Database: MSigDB 2026.2.Mm, GO biological process
Description: negative regulation of vesicle fusion
Exact source: GO:0031339

Members (7):
- Ankrd27 (ankyrin repeat domain 27)
- Syt4 (synaptotagmin IV)
- Tbc1d4 (TBC1 domain family, member 4)
- Trim9 (tripartite motif-containing 9)
- Abhd17a (abhydrolase domain containing 17A)
- Prrt2 (proline-rich transmembrane protein 2)
- Coro1a (coronin, actin binding protein 1A)
